# Arnt2 (aryl hydrocarbon receptor nuclear translocator 2) (part 1 of 3)

Organism: Mus musculus
Source: TFLink, small- and large-scale evidence

Targets (12223):
Nat3 Mgll Slc6a4 B230307C23Rik Cyp46a1 Cntd1 Thap2 Cstf1 Sp3 Arl8b Trmt10a Klc1 Pcnx4 Tcim Wdhd1 Mtmr11 Cacnb2 Lrfn4 Aars1 Inpp1 Wbp2 Ociad1 Ccdc92b Snapc4 Ttll3
Socs1 Pgbd1 Hps3 Dnajc6 Drc1 Pmel Coro1a Pip5kl1 H6pd Kdelr1 Ppp2r2a Prr14l Snap25 Zfp513 Grik5 Epg5 Pxylp1 Vps37b Cfap52 Mxd4 Dtnbp1 Agk Cep70 Mia3 Eri1
Mgat1 Tbc1d15 Fbxl15 Hinfp Stmn1 Glipr1l1 Slc1a1 Chrna4 Gm2a Rpl39 Sppl2b Cnot11 Zdhhc4 Lrrtm2 Hnrnpa3 Slc25a17 Ndufs8 Zcchc10 Bub1b Nicol1 Cyp2u1 Tm9sf3 Fancm Pigl Gpr17
Ubxn2b Lrrc20 Rabl3 Serpinh1 Mphosph8 Colec10 Arhgef2 Cd55 Gabra2 Gm11175 Hspg2 Plekhf1 Zfand5 Nosip Ass1 Slc25a1 Adcy8 Rnf123 Elk3 Ppm1d Cd320 Ypel2 Wdr48 Sdk1 Lgmn
Lyzl6 Fkbp7 Alg10 Lrfn2 Fam185a Nub1 Mcee Tbc1d14 Celf6 Hacl1 Nsdhl Pramel12 Bcas2 Necab2 Zmat2 Epb41l2 Igfbp4 Ercc4 Homer2 Asf1b Trim71 Kcnb1 Ndufb2 Slc26a11 Dnajc3
A230072I06Rik Igf2bp3 B3galt5 Calcoco1 Chmp7 Pik3r3 Rmnd5b Zfyve26 Irs1 Noc2l Mtfp1 Ccin Acox1 Nr2e1 Dus3l Lrif1 Rab15 Notum Ddrgk1 Lin54 Pknox1 Tpcn1 Uqcrq Nacc1 Bcorl1
Scaf4 Cul7 2410002F23Rik Dpyd Spsb4 Gm20503 Drd1 Gan Calb1 Il33 Psmg1 Mapk15 Sema4g Pcsk7 Nek1 Cep126 Gadd45a Ccnl2 Ndufa3 Nap1l4 Txndc2 Kcna6 Erc1 Nopchap1 Rpl6
Usp53 Zfp277 Rnf38 Spata32 Haus3 Gabrg2 Lrrc46 Ctnnbip1 Nelfcd Entpd2 C1ql3 Paip2 Arrdc2 Srsf6 Skor1 Mat2a Tmem138 Kif26a Ints12 Jmy Gdi1 Commd4 Chtop Aimp2 Kat14
Mccc1 Pafah2 Clu Runx2 Rab1a Paxbp1 Gjd2 Pigp Gns Meis1 Chpf2 Slc10a3 Ppp4r3b Arhgef1 Mtdh Cep128 Zhx2 Dhx38 Ythdf1 B4galt7 Galt Mcm3 Edf1 Abca4 Tpp1
Actn2 Kifc5b Phf20 Uqcc5 Otud6b Zfp800 Tmem232 Cabin1 Rpap1 Dipk1a Zfp13 H2bc4 Usp32 Rfx5 Ube2l3 Kdm4b Mmab Pigb Bloc1s5 Stk11ip Fam3c Aste1 Dhx8 Col4a2 Rpp40
Plcb1 P2ry1 Ing2 Atf3 Bcl2l12 Ppm1l Ddb1 Rdh5 Ptpn5 Rccd1 Plekha7 Plppr5 Ptprg Ppp2r5d Immp2l Cd1d1 Glg1 Mpdz Spag7 Rad17 Gm21981 Ncoa4 Cpne3 Vma12 Strap
Lrguk H2ac15 Selenon Rps9 Ahctf1 Ccne2 Evi5l Cebpa Rab32 Zfp512 Cox7a1 Tipin Calr4 Tnfsf12 Gm1043 Psat1 Efs Pgm2l1 Creb5 Got2 Ncoa7 Mlycd Unc79 Hcn3 Ndufv3
Arl6ip1 Man2b2 Lrrc4b Pou3f2 Cygb Net1 Supt3 Amz1 Ahcyl1 Nr4a2 Cptp Sos2 Lats2 Siah1b Krtap4-7 Plpp5 Myorg Prrx1 Tma16 Cilp Zfp672 Ei24 Gtpbp4 Tuba4a Aph1b
Htra3 Czib Slc2a3 Tgfbr1 Sall4 Impact Fign Noa1 Nrbf2 Plcb4 Hmcn1 Stt3b Pyroxd1 Fndc10 Scand1 Cox7a2l Alg2 Kptn Map2k4 Tgfb1i1 Rap2c Ppia Marcks Elmo1 Aurka
Faim2 Kctd7 Ahsa2 Tdrd7 Coq8b Stk32b Suv39h1 Magohb Myh10 Tyro3 Psmd13 Pphln1 Serbp1 Ndufaf5 Msrb3 Smyd3 Zfp692 Drosha Ddx27 Adhfe1 Gnat2 Nusap1 Atp6v1h Btbd19 Cacnb1
Ppp1r7 Copz1 Osbpl5 Fbxo11 Psmd12 Gata3os Samd14 Ovol1 Nat8f4 Fbxo9 Vcf2 Golm2 Kif14 Tssc4 Gm16253 Sntg1 Asxl2 Osbpl7 Acer3 Mettl6 Zmynd8 Rars2 Elapor1 Zfp46 Tomm70a
Lsm4 Aldh16a1 Pxk Adamts10 Mbnl1 Cfap298 Epb41l4b Dmd Rassf7 C1qtnf1 Ccser1 9330159F19Rik Eno2 Flt3 Mok Btd Ncapg2 Ercc1 Spata31d1a Ccnd3 Zfp451 Eya3 Cckbr Cdkn2aip Rsl1
Cfap299 Zmym5 Gemin2 Ap5s1 Efna5 Gng3 Cdh13 Cfap58 Rad54b Vav2 Podxl Dusp8 Pou3f3 Gdpd1 Ybey Emg1 Ticrr Cfap77 Krr1 Ccdc62 Zbtb39 Gpn2 Map3k10 Set Lima1
Dgkz Rasd2 Raver1 Snx14 Pask Emx2 Efl1 Pgrmc2 Ppp4r3a Adcy3 Dyrk1b Fam133b Prorsd1 Shld1 Ldah Nol4l Aicda Gm10715 Greb1l Ccdc63 Tma7 Gdf9 Pcgf3 Eif2s1 Nars2
Hebp1 Lrrc75b Arf3 Ctu1 Tmem131 Ilk Fbxo46 Rnf34 Scn2a Slc26a2 Vipr1 Gm11042 Gpr137c Dtx3l Ttll9 Rpa1 Cr1l Sdcbp Spata31d1e Arhgap40 Ift22 Plcxd3 Asb15 Hspb6 Gemin8
Vps50 Stx16 Ppp2ca Amot Lrrtm1 Sart1 Hlf Pola2 Pogz Mocs2 Gdf7 Hnrnpr Ppp5c Slc7a6 Prkcz Pnp Tmed1 Slc38a3 Micu1 Dgkk Fam89b Rps20 Orai3 Raet1e Prkci
Fen1 Asb4 Nt5c3 Prkar1b Zfp397 Appl2 Neb Cyren Mfap3l Tprkb Cacna1a Chmp6 Kcnc3 Gps1 Shf Slc4a2 Nop58 Zdhhc20 Tesmin Lfng Dok1 Lca5 St8sia1 Ca7 Coro7
Tube1 Or4d11 Mrps24 Mapk7 Etl4 Dusp28 Slc7a5 Pigz Usp24 Spry4 Socs2 Shcbp1 Bmi1 Psmg3 Sdha Dync2li1 Htr4 Diablo Skida1 Nwd2 Ice2 Sin3b Sh2d5 Alkbh3 S1pr1
Jph1 Ddx52 Slc12a7 Osbpl3 Pcsk6 Pced1a Mcm2 Ccl27a Nr1d1 Slc37a1 Sema7a Rnmt Bbs1 Fau Tubb6 Msrb2 Dlgap3 Hoxb5 Rgs2 Zfp287 Mga Acad8 Stard10 Tmem97 Terf1
Wfs1 Prkg1 Wif1 Psmc3 Cdca7l Retreg2 Gypa Cntnap4 Adss1 Glmp Plcxd2 Crebl2 Gdf6 Tmem178 Rrp7a Chaf1a Agfg1 Asap2 Cd276 Stoml1 Fndc3b Slc35b3 Pld2 Csnk1d Rbm42
Eef1e1 Gpatch8 Gabra5 Pop7 Sh3bp5 Chp1 Lamtor3 Pcdh19 Celsr3 Pbrm1 Adamts7 Urb2 Ppp4c Qser1 Zfp365 Spock2 Rps15 Prdm11 Rfx1 Shroom1 Nanos1 Slc25a45 Nbn Rph3a Gpsm1
Gpr45 Gm4491 Aard Trmo Acvr2b Zng1 Paqr6 Lvrn Cdc14a Clvs1 Stk4 Psme3 Cpsf7 Sdhb Adora2a Rp9 Fhit Mlh3 Mrps33 Man1a Tbkbp1 Tsc2 Ppm1n Ccdc184 Gorasp2
Atosb Ube2e3 Scaf8 Toe1 Sult4a1 Srprb Ccnk Inpp5f Fdxacb1 Rnf7 Bud13 Fcho1 Ap3b1 Atg7 Cep41 Ranbp3 Tamalin Brd7 Zfp943 Polr3k Rgs20 Fbxo31 Eps8 Tdg Armc6
Dact1 Slc22a23 Tpra1 Mtnd4 Tyw5 Prok2 Foxp1 Zfp773 Polr1b Fzr1 Gys1 Atp12a Adamts18 Pde9a Ankrd17 Mat2b Usp39 Dlx1 Syt9 C1qa Ropn1l Nhlrc1 Pex3 Gm3086 Ap3s1
Gpc3 Ppp3cc Mylip Chst8 Csf1 Tsnax Adra1d Rgs13 Fgd6 Traj27 Hectd4 Znrf1 Adipor1 Foxo4 Klhl22 Kcnh8 Nxph2 Bap1 Tcta Fgfr2 Katnb1 Cand1 Polr2h Cyb5d1 Ddx51
Mpv17 Zfp74 Nrbp1 Coro1c Mbtd1 Psmd2 Pfdn4 Slc72a1 Srsf2 Septin9 Itga2b Dclre1b Mre11a Spata3 Exoc4 Zfp622 Vps26c Tram1 Mcur1 Sh3glb1 Kdm1b Gpx4 Gm5141 Cped1 Pfn4
Mindy4 Ltbp2 Psmd1 Nfkb1 Cdk14 Tmbim4 Cnih3 Cdc25b Med14 Crebzf Pcp4l1 Dgkg Pwp1 Tdo2 Ylpm1 Map2 Oxr1 Celf2 Tmem50b Tomm40l Acsl3 Fam32a Hmgcr Fzd9 Golga5
Cdh18 Or10ac1 Pacs1 Cdca7 Cdc123 Dbi Zhx1 Oprl1 Amer1 Gnpat Myef2 Esyt1 Rabgef1 Brip1 Ankrd39 Cpsf2 Abhd10 Kantr Lysmd1 Lrrc42 Vps37c Ktn1 Ptprf Hmgn5 Prmt2
Tbc1d12 Tvp23a Timmdc1 Haspin Tmem161b Zbtb18 Mpv17l Zfp473 Ddhd1 Trim66 Rbbp6 Ccdc71 Rab3il1 Lsm2 Zfp646 Fads1 Ptprr Rrm2b Sphk2 Tsc22d1 Rbfox3 Cnpy3 Prpf18 Zbtb26 Vps13c
Ankrd28 Klhdc10 Ubl4a Edil3 Nudt19 Sostdc1 Ncoa2 Kif6 Tmtc3 Pls1 Fras1 Dvl1 Ccdc66 Nfkbie Lpin3 Adcy1 Wrap73 Ergic3 Zfp1006 Npffr2 Extl3 Ddx39b Rabep2 Ankfn1 Krit1
Cartpt Rela Rpl22l1 Kpna7 Adamtsl1 Dtl Sf3a1 Srd5a3 Spon1 Fbxo27 Grm4 Msh2 Stx1a Scly Yars1 Syvn1 Crem Cinp Myl6b Pigo Eif1 Pcyt1a Tpgs1 Arpc1a Zfp874b
Poc1a Hgs Aco1 Asap1 Zmym6 Ppp1r13b B4galnt1 Galnt16 Ppm1f Tbl1x Tnfrsf9 Tpgs2 App Zfp112 Pxn Ago4 Cnnm2 Washc3 Ccdc87 Nkain3 Zfp84 Galnt13 Atxn7l2 Lrp2 Isl2
Pdlim5 Mcm6 Cbx4 Spo11 Ism2 Peds1 Cish Tars1 Stx5a Ube4a Rbm20 Dennd4c Golga1 Pigt C8g Arl16 Wdfy2 Dapk3 Kbtbd11 Zfp395 Cpne6 Chchd3 Khnyn Pyurf 3110001I22Rik
Mboat7 Ing5 H2az2 Rhobtb3 Rpl29 Anxa11 Glcci1 Pter Pex5l Mtpap Col2a1 Lpo Mob1a Tex22 Arv1 Zfp952 Rasa1 Ilkap Crip2 Mtif3 Acbd6 Rell1 Pced1b Trmt2b Egf
Ubac1 Kirrel1 Psmd6 Gng10 4930404H24Rik Gab2 Nol6 Rps14 Als2cl Rap1b Yars2 Selplg Riox1 Ammecr1l Igdcc4 Myo1d Mipep Cfap184 Snrpb2 Tlx2 1810010H24Rik Cope Psma2 Tox4 Atp10d
Rsl24d1 Pnma8a Dnajb3 Nek3 Ctdspl Nova2 Gpatch2 Lmo3 Gramd2a BC106179 Clstn2 Lrp3 Cln8 Adra1b Lnpep Clip1 Zfc3h1 Nol9 E4f1 Chga Ankrd16 Mak Sfxn3 Ppp1cb Fam222b
Cryba2 Ankef1 Tfpt Serinc3 Edar Tex15 Sharpin Zkscan6 Rnf103 Mthfd1 Get1 Mettl22 Cfap221 Anxa5 Tmem215 Nudt12 D7Ertd443e Suv39h2 Sirt1 Gnb1l Hnrnpf Hspa9 Krtap2-22 Edn3 Qrich1
Mblac1 Mcrip1 Adgra2 Rpl28 Pcsk5 Tmem179 Zfp386 Snrnp200 Cav2 Zdhhc2 Ears2 Zfas1 Hnrnpul1 Cct8 Plcxd1 Scrn3 Septin3 Lypla2 Dync2h1 Spcs1 Taf1d Ptgs1 Inpp5k Mark3 Msi2
Actn3 Uqcr10 Il16 L1cam Olig2 N4bp1 Pcif1 Gng12 Tmco4 Klhdc8b Lmbrd1 Scn3b Zfp637 Rab1b Mtmr10 Gucy1b1 Larp4 Wsb1 Med1 Ccna2 Ibtk Vezf1 Zmat5 Samd15 Mtcl3
Socs3 Abhd2 Slc35e4 Myh9 Nomo1 Nuak2 Acsl1 Nudt9 Zc3h12a Nsmce4a Rps2 Coxfa4 Tor3a Cdk20 Rnf130 Dnajc4 Eif6 Shkbp1 Kif22 C1galt1 Etv6 Esco1 Zwilch Idh2 Zfp592
B3gat1 Rad51b Prrt4 Ndufb6 Arpp21 Chac1 C2cd2l Rasgrp2 Cdca2 Cables2 Tle6 Pcyox1l Foxf1 Mtrex Cnr1 Coq8a Ncaph2 Zfp809 Lmod3 Insm2 Itpk1 Camsap2 Scd1 Brms1 Il6
Gabarap B4galt1 Pcbp1 Trim37 Runx1t1 Slc9a8 Ttc27 Mtmr2 Ttc41 Crtam Kmt2e Gid8 Safb Thnsl1 Myc Fndc1 Rasef Timm8b Cdc40 Mtif2 Zfp213 St3gal4 Plscr2 Ccdc14 Dcun1d1
Ankle1 Gtf2h3 Fance Tln1 Crip1 Tmem62 Satb2 Cep44 Brme1 Ndufc2 Xkr6 Rabep1 Lamp2 Alkbh4 Nr2c2ap Gpr3 Qrfprl Tmed2 Ino80d Gnb2 Sufu Ndufaf8 Or5g25 Psmb7 Stc1
Grb10 Zbtb10 Guf1 Spryd4 Oacyl Extl2 Cttn Tasp1 Snrpc Adck1 Gpc4 Mcm9 Gm17324 Grem1 Pick1 Ogfrl1 Pigyl Psme3ip1 Efcab6 Mansc1 Ldha Itsn1 Cys1 Cercam Pes1
Ephx2 Cdc42 Pdia6 Zcchc24 F2r Zfp942 Lhfpl2 N4bp2l2 Arfgef3 Adprm Samsn1 Asah1 Rmdn1 Mapre1 Stx18 Lsm12 Casz1 Sptbn4 Adamts15 Dexi Timm17b Mcrs1 Sgms1 Taf4b Zfp24
Pomgnt2 Rbm5 Slc8a3 Zfp248 Klhl14 Dimt1 Lipe Mfap2 Vcf1 Kiaa1522 Tm4sf1 Nphp4 Klrg2 Afg2a Ypel3 Paxip1 Dennd2a Cenpn Mad1l1 Trappc3l Ensa Dhrs7 Abca7 Itm2b Psg16
Zdhhc21 Cdt1 Acsbg1 Tmem248 Pex5 H2ac7 Herc4 Wipi1 Snph Chuk Ephb1 Lhfpl6 Tmtc4 Fignl1 Ccdc85a Lbhd1 Pgap6 Adss2 Dner Fkbp15 Reck Zfp142 Hars2 Ikzf2 Derpc
Aplp2 Cox17 Tubb3 Shroom4 Zfp810 Cntn1 Taf6l Hs2st1 Usp6nl Mims2 Zc4h2 Mmd Rnpc3 Arfgap2 Dcaf8 Cdkl5 Il6ra Fbxo7 Hnrnpm Zfp819 Clec2d Lsamp Zfp35 Mogs Cpne8
Fndc7 Zfp11 Kat6b Ccr5 Ano5 Aip Pias1 Ccdc73 Dmac2 Smarca5 Adcyap1 Hmgn2 Ap3d1 Gphr Fsd1l Actrt3 Idh3b Kif1a Pard3b Tbc1d22a Vps37a Wdr76 Ptgr3 Rad18 Sugp2
Tshr Acot6 Mfsd11 Slc46a1 Yipf6 Nrg2 Auh Eya1 Wdr13 Crcp Prodh2 Xrn1 Mbd5 Itpripl1 Sod3 Npsr1 Nle1 Clybl Trim44 Zbtb6 Plekha3 Fgd1 Trpm3 Prkcg Chd1
Ube2v2 Scamp3 Wdfy1 Sanbr Chordc1 Mrpl3 Klhl21 Camk1g Zfp617 Cyhr1 Lrrc1 Rpn1 Gm27021 Tsen34 Tmem132b Medag Itgav Ferry3 Dnm1 Dnai4 Mxd3 Tmem243 Usp15 Bop1 Hif1an
Lyrm7 Prorp Cul1 Ino80e Cep85l Snx1 Lpin1 Stard9 Gnptab Serp1 Flvcr1 Zfp64 Smpd1 Sdc3 Dennd4b Crkl Ehmt2 Mrps11 Arhgap12 Ganc Marchf11 Gopc Cmc4 Pou2f2 Sema3e
Rmi1 Arhgap4 Mtap Tmem106c Arvcf Slc18a2 Atr Gab3 Plekhh3 Chst11 Wdr90 Zswim9 Trappc12 Tacr1 Slc25a16 Ralgapa2 Echdc1 Atp5mj Esyt2 Anxa2 Med13l Aftph Zic4 Vnn3 Rxrb
Dhx40 Cmya5 Septin7 Inpp5b Usp45 Unc119 Mdga1 Slc50a1 Pggt1b Ggh Sat1 Csrnp2 Otud7a Mcmbp Fam161b Rpp30 Nxpe3 Hsbp1 Dcp1a Lztfl1 Wipf2 Disp1 Tnrc6b Lats1 Slc24a4
Actr1a Arpc2 Siral2 Noc3l Grem2 Pip5k1c Emsy Gm20517 Mkln1 Elk4 Psmb6 Pbx2 Rheb Thnsl2 Ccar2 Scnn1g Abhd17a Eml4 Spred3 Abcf2 Lrig1 Dctn1 Mical2 Gcc2 Thg1l
Cenpu Spag6 Smim33 H2ac8 Meis3 A630001G21Rik Fancf P3h2 Pip4k2a Tmbim1 Atg9b Polh Trpm1 Kmt2d B3galt2 Arhgap26 Synj2 Yipf5 Hspa1l Ezh1 Eef1b2 Mas1 Nrf1 Top2a St6galnac4
Usp10 Pde1a Csrp1 Arl6ip5 Ptrh2 Akr1b10 Tfrc Snx27 Tmem116 Gm5468 Reep5 Rad51ap1 Zcchc3 Smarcc1 Cgn Gap43 Tmem201 Spats2l Dnase2b Mtrr Ccdc122 Fem1b Zfp30 Rdh10 Polr3c
Zfp322a Dnttip2 Lyset Tmem65 Cd99l2 Mgat3 Or2y1f Gprc5a Rnf208 Cblb Ech1 Slc38a1 Scyl1 Cmc1 Tmem144 Enc1 Zbtb47 Tspan4 Ebf2 Ptms Ccdc59 Dcaf7 Golga7 Pfdn1 Rnf167
Rps6kc1 Akap1 Reep2 Cfap300 Armc7 Ppfia3 Cyth2 Zfp811 Arl4c Abitram Trappc13 Rasl2-9 2310061I04Rik Gskip Sec24d Iba57 Dennd5b Septin10 Prrg4 Fscn1 Fhl4 Rbm11 Ncbp2as2 Asb1 Dnttip1
Hmbs Cul4b Sumf1 Nup205 Tril Egflam Scd2 Lias Spg21 Pawr Zbtb33 Ccnd2 Comtd1 Xirp1 Nck1 Trim7 Gsdme Pdgfa Chn1 Tbc1d9b Cdk5rap2 AA474408 Dusp1 Tmem127 Yju2b
Phxr2 Fam107b Coq2 Phf1 Ppox Cep112 Gcat Fcho2 Cd83 Wtip Dph6 Stx2 Arid3b Iqcg Septin8 Bbox1 Kcnh7 Panx2 Commd7 Amer2 Ago1 Cyp2j9 Fmnl3 Trip10 Cep162
Snx6 Barx2 Ak4 Srrm1 Echdc3 Prelid1 Hnrnpa2b1 Tarbp2 Spata2l Slc33a2 Kif15 Cnot10 H2bc14 Gpr101 Csnk1g2 Ntan1 Rabggtb Borcs7 Stt3a Ccdc157 Kmt5c Rce1 Nyap1 Rufy3 Mutyh
Rnf126 Traf7 Prdm16 Rpl3 Thra Lnx2 Fam184a Reep6 Stat3 Fam221b Tox Sh3rf3 Mcoln1 Tjap1 Klhl7 Cdr2l Plekha6 Hdac8 Rpusd3 Lmln Pabpc5 Tom1 Alkbh1 Caap1 Syp
Shisal2b Crbn Fbxl13 Gad2 L3hypdh Fam234a Mitd1 Bfar Hbs1l Smpd4 Rbmx Chst12 Slc25a12 Tdrd5 Usp54 Mark2 Pebp1 Dtymk Plekhm2 Asb13 Ppara Ccdc38 Sdf4 Khdrbs3 Cct5
Ubxn8 Kmt2b Rprd1a Ctr9 Fbxo22 Commd1 Dars1 Upp2 Stag1 Gm10941 Nap1l2 Map3k12 Smarca4 Utp4 Prdx4 Npff Swsap1 Ostm1 Ablim2 Wiz Mocs1 Trmt13 Mccc2 Myl4 Or1j4
Surf4 Abcc10 Myo1c Plagl2 Bmper Ddt Prdx2 Slc35a2 Wdr47 Hoxd3 Spef1 Zfand2a Bhlhe22 Larp1 Clpx Vcpip1 Rit2 Mtmr12 Tsr1 Ciao3 Lmod1 Acsl6 Phf7 Laptm5 Hs3st5
Sec61a1 Pdxp B930094E09Rik Bcl7c Fam110a Pms2 Snapin Nin Capn15 Pank1 Seh1l Mrps6 Nkx3-1 Rgl1 Casq2 Zfp738 Fnta Cytip Ddx11 Tnpo2 Zfp786 Mfsd1 H1f10 Coil Pofut2
Ipo9 Fmc1 Mrfap1 Hunk Fbxo25 Heca Ubr3 Olfm3 Rab14 Rhob Col11a2 Slc4a1ap Msto1 Aldh1l1 Taf13 Txndc5 Klhl10 Ankrd13a Kdm5a Mpz Fas Trim69 Tepsin Ankrd13d Klhl36
Mnmip1 Stk32c Gar1 Pum1 Zfp87 Gba1 Mtf2 Dlst Pdf Mlx Tmem179b Dnali1 Rps19bp1 Cbll1 1700056E22Rik Opa3 Fa2h Ttc9 Cbx2 Akap8 Tada2a Dnajb6 Vcl Kdm1a Rundc3b
Plekha1 Ankrd52 Rragd Rexo4 Efcab14 Pmpca Rangrf Tor2a Lamb1 Coro6 Cysrt1 Ivns1abp Uimc1 Sec14l2 Rras2 Otub1 Pkib Pitx2 Map4k3 Ltbp1 Gpcpd1 Utp23 Kdm4a Skic8 Mageb3
4930550C14Rik Flcn Hrob Pcbp3 Ddah1 Rbm45 Neurl1b Sh3pxd2b Smg8 Mdh1b Tmem210 Ube2v1 Ssbp2 Zkscan16 Gorab Traf4 Bloc1s3 Mgat2 Rab33b Arhgef18 Bcl2 Rpl7 D430019H16Rik Bcar3 Katnal1
Rpl18a Rassf8 Dtnb Kcnk9 Rab6b Abr Prokr1 Des Brsk1 Apoe Rhot2 Enthd1 Sarm1 Mrps10 Ankrd40 Ralgapa1 Edem2 Nubp2 Glce Kpnb1 Kcnj10 Naa80 Ap1ar Trim9 Nipsnap3b
Dolk Bcat2 Pou4f3 Usp20 Ubxn6 Pard6b Emp1 Nab1 Eme1 Mknk2 Polr3e Ykt6 Zdhhc22 Ttll8 Kars1 Lonp1 Phospho2 Brd10 Col12a1 Ntn1 Schip1 Saraf Erbb3 Tcf19 Rab10
Brat1 Tada3 Hmmr Zfyve19 Gbx1 B4galt4 Zfp354b Gas6 Epn1 Ovca2 Slc25a32 Mta3 Dmp1 Pdhb Inafm1 Srpk1 Zfp607b Mrps28 H2aj Ccl2 Crlf2 Thumpd1 Nfix Rpl35 Vps51
Cdin1 Coro2b Slc9a2 Naa50 Zfp182 Dlx5 Rp2 Pacsin2 Cdk9 Plekha8 Slirp Hps5 Rab3c Arrdc1 Lims1 4930544D05Rik Pkn1 Bmp6 Eif5b Zfp526 Cxcl1 Phf5a Ckap2l Cnpy2 Mapkbp1
Peli3 Gpr173 Atp6v1f Spata6l Mybbp1a Miip Col19a1 Sgpl1 Uqcc3 Eif4a2 Igf2bp2 Vps9d1 Ptgs2 Gabra1 Slitrk4 Gucy1a2 Rorb Golm1 Fam241b Pprc1 Fra10ac1 Tollip Rims2 Pttg1 Sdf2l1
Gabrd Gli2 Arhgap10 Stac Ccn1 Dcun1d2 Mipol1 Npm3 Hook1 Smim19 Txlng Ppip5k1 Arhgef37 Arc Ldb1 Mcu Zfp41 Commd8 Fam221a Cerkl Arhgef39 Nr2c1 Klhl11 Pfkm H2bc12
Kcnc2 Enkd1 Tcaim Zfyve27 Actr3b Uprt Mtcl2 Gm10778 Kbtbd8 Col25a1 Sult2b1 Zbed3 Trmt11 N4bp2 Pbld2 Pgap3 Fgf7 Ilrun Gm6034 Ccz1 Aatf Hivep3 Rsrc2 Brap Nop16
Grik3 Prcc Coro2a Ccnq Phip Opa1 Dip2c Necab1 Gm21992 Kbtbd12 Erlec1 Pon2 Lig1 Abcf3 Mynn Ulk4 Fkbp1a Ssc5d Ciao2a Atp6v0d1 Kif5b Zfp382 Arrdc3 Tyw1 Rfc5
Dop1a Ndfip1 Dlec1 Yjefn3 Slc25a48 Scap Cox7a2 Ftsj1 Ndc80 Igsf8 Ndufaf3 Erlin1 Fam241a Pcnx2 Mavs Inhbb Bet1 Elovl7 Arhgef9 Rcor3 Ptpn14 Ramac Hepacam2 Orc6 Tgif2
Adrb1 Lrrk1 Spata17 Cxcr4 Napb Cdh6 Kdelr2 Or4a74 Fbrsl1 Arl2 Rnaseh2b Zfp40 Tmx3 Zbtb35 Cox20 Glb1l B3gnt8 Dus4l Rab12 Cnnm3 Ddx46 E2f1 Ncald Srp9 Spire2
Josd2 Gosr1 Plekho2 Rdh13 Cat Hnrnph1 Atp6v0a1 Ddr1 Cdc6 Scrt2 Ago2 Gatad1 Sorbs2 Pdlim3 Cyth3 Aig1 4930523C07Rik Slc1a2 Zbtb8os Nek7 Rab13 Chrna7 Hspa12a Abi2 Eaf2
Galnt10 Mycbp Fam149a Nhlrc3 Manba Glod4 Gpr107 Trp53rkb Gpr75 Egln3 Vars2 Elovl4 Rab11b Zbtb46 Ankrd50 Gbe1 Blm Nudt5 Ift81 Llph Lrch4 Cdca3 Dnaaf4 Mrps23 Manf
Adprs Sergef Pld3 Nudcd3 Msl1 Tubg2 Dchs2 Trib3 Jup Usp27x Harbi1 Pik3r4 Sdf2 Ptdss2 Pacc1 Dad1 L3mbtl3 Dazap2 Bcor St3gal5 Dock10 Nat8f1 Agfg2 Bnip3l Pitpnm2
Fam162a Cfap61 Lin7a Tmem158 Rnf169 Prdx3 Hook2 Akr7a5 Crtc1 Tmcc3 Eif4g3 Gm3248 Gaa Qrfpr Rex1bd Reep4 1810062G17Rik Ccdc9b Adsl Ndufa1 Casp2 Eif3h Gtf2h5 Wdr26 Ciz1
Zfp708 Alg13 Il17rd Mettl15 Hsd17b7 Moap1 Nucleolin Zfp94 Nipa2 Rps8 Sox5 Tprn Foxq1 Nkiras1 Snap91 Zfp839 Alas1 Pdcd10 Serpinb5 Apon Ywhae Nhej1 Ankrd55 Pdss2 Cbx7
Zfp251 Slco3a1 Zfp882 Cimap2 Ppat Hcrtr1 Coq6 Atp6ap1 Fez1 Clcn5 Atcay Mamld1 Wwox Cntnap5a Tnks2 Fam168b Tnfaip8l3 Ccdc82 Larp7 Aspdh Kcnd3 Lss Nmi Dbt Ctsa
Zfp867 1700064H15Rik Mrps27 Hnrnpa0 Nkx6-1 Aunip Tppp3 Hlx Slc35e1 Tti1 Fundc2 Prkar2b Yipf2 Wfdc3 Vti1a Btrc Glmn Zc2hc1a Sgta Ndufb9 Eif2b5 Drg2 Slc35f1 Gm43720 Mmd2
Adam11 Nefh Snrpd3 Iqcb1 Zfp804b Aifm1 A930002H24Rik Nup58 Pnma2 Stk25 Plppr2 Dck Katnip Glul Caprin2 Bag4 Entrep2 Erap1 Cep290 Cnih2 Med7 Ccp110 Rap1gds1 Alcam Jmjd1c
Crebrf Nuf2 Ints10 Gpank1 Fam53b Zdhhc17 Tti2 Pcyt1b Slc35a5 Fbxo42 Ap1g1 Sub1 Sapcd2 Htr1b Sec24c Ube3a Zc3h4 Gpr88 Espn Shmt1 Dmrtb1 Bdh1 Tax1bp3 Gtpbp8 Zfp619
Fahd2a Scg3 Asns Ppp1r18 Rxrg Fam135b Zfp429 Ddx19b Scmh1 Elovl2 Ablim1 Man2c1 Slc2a6 Pign Dync2i1 Postn Tnfrsf12a Nt5c2 Casp3 Fam234b Susd6 Evi5 Fgf5 Gprasp3 Bag1
Pin1 Zfp747 Rps25 E030030I06Rik Lins1 Pagr1a Cnrip1 Rnf40 Ube2d1 Gmfb Gm9949 Slc46a3 Wdr4 Hltf Hmcn2 Zfp787 Zfp367 Gla Nbr1 Sox12 Ttc14 Zyg11b Cacna2d1 Agap1 Rps6ka4
Ndufa7 St3gal3 Sema3f Agap2 Nrg1 Sez6 Dnajc25 Slc7a8 Heg1 Ddx17 Wdr7 Clpp Angptl4 Syncrip Clstn1 Atxn7l3 Trdmt1 Slc25a27 Sertm1 Per1 Elavl2 Khsrp Nox4 Popdc3 Trhde
Ormdl3 Zfp174 Hdx Smarcad1 Mfap1a Wrn Gnai1 Cpne7 Diras1 Rpl7l1 Or2w3b Gars1 Snw1 Epc2 Mysm1 Eno1 Nktr Snrpd1 Zfp280b Gm26965 Rita1 Ripply2 Wdr24 Dnajc11 Mrpl38
Rnasek Tmem229b Cndp2 Fhdc1 B3galnt2 Rc3h1 Pgls Uspl1 Ptpro Lrp8 Scamp5 Ccdc50 Tlx3 Prmt7 Serpinb1a Scarb1 Zdhhc13 Rab9 Gle1 Nom1 Clxn Zfhx2 S100pbp Tspoap1 Rgs12
Kcnj16 Pf4 Ciart Ptger4 Lonrf1 Trpm8 2610021A01Rik Lactb2 Nemp1 Kmt5a Psmd7 Mtnd4l Snrnp27 Fgf14 Chchd2 Ubl7 H2bc3 Cystm1 Ntn4 Zfpl1 Pip4p1 Pld6 Nudt6 Rbbp8 Pdha1
Rexo1 Isoc2b Mitf Pla2g15 Gatad2b Tcam1 Ube2j1 Insl3 Nt5c3b Tmem271rt Abca17 Gda Tmem115 Optc Zfp609 Enox1 Sv2a Sfrp4 Trappc1 Dpcd Morf4l1 Xrcc1 Sval2 Kif18b Ctdp1
Cyp2j6 Ipcef1 Mtmr7 Mrpl10 Ak6 Rbpj Aldh1l2 Pgk1 Mapkap1 Trak1 Adat1 Zfr2 Htr6 Kdm5b Ilf3 Slc25a19 Anapc4 Smap2 Ocrl Hsf4 Isca2 Eloc Dmap1 Rassf1 Prr14
E2f4 Zfp369 Sdc2 Ppm1e Palm3 Sestd1 Bora Golph3l Med4 Dna2 Col27a1 Kcnk3 Cop1 Klhdc4 Tfcp2 Btbd9 Atp5mg Jkamp Kat2a Trio Parvg Cpt2 Gtf2h1 Hsd17b8 Fam13b
Nono Ezh2 Pou3f4 Tenm1 Pjvk Irf2bp2 Dctn6 Clhc1 Gm8206 Vps25 Slc6a17 Lrrc8a Nrp2 Cdh10 Xkr5 Zfp418 Stau2 Map3k8 Nxt1 Ebpl Clock Hmgn3 Tbl3 Itpr1 Ppcs
Ina Kitl Rnf144b Cmtr2 Zfp653 Kcnk12 Macroh2a1 Mks1 Agtr1b Stx6 Cby1 Ninl Megf8 Mllt10 Slc4a11 Tamm41 Wdr3 Pank2 Gtpbp2 Hps6 Pmm1 Purg Rhof Nup37 Ganab
1810024B03Rik Rpgr Rilpl1 Uba52 Cbx8 Hsd17b2 Aknad1 Fam131a Lzic Adpgk Pi4ka Wdr5 Hipk4 Tent2 Myzap Kazn Prkd1 Rabgap1 Racgap1 Nxph3 Eef1d Bclaf3 Tmco1 Dgcr2 Chil5
Pimreg Rnpep Cd68 Spsb1 Hspbp1 Mc4r B4galnt3 Ckap4 Erg Igsf10 Ptchd1 Mettl2 Marchf2 Rnase4 Etfa Afap1 Smarcb1 Prss12 Csnk2a1 Scrt1 Slc39a10 Fbxl2 Tubgcp2 Dmac2l Htr1f
Lclat1 Tmpo Slit3 Zfp984 Klhl8 Cep135 Smndc1 Cry1 Vwa5b2 Anxa3 Pkig Sfr1 Gmeb1 Sec61b Rgs7 Nfasc Prim1 4921508M14Rik Far2 Krabd3 Nufip1 Cenpm Utp14a Letmd1 Map2k5
Wnt11 Mrtfb Sgk1 Megf9 Septin11 Cntrl Cdh11 Tmem87a Raf1 Zfp954 Ntrk3 Nr2c2 Top3b Cyb5d2 Cfap119 Abhd6 Dscam Spats2 Inka1 Dnajc24 Kdm2b Ctnnd1 H2bc18 Gnaz Alad
Cops2 Sowahb Mbd2 Abcb8 Ankzf1 Hmg20b Mtfmt Fads2 Syngr1 Plppr3 Nav1 Abcg1 Rhoc Rab5if Amigo2 Cdh22 Gm5148 Kcnh2 Sir2l1 Sfxn5 Srsf10 Shisa9 Utp14b Lasp1 Ccdc158
Wdr83 Cep152 Bpnt2 Rnf214 Qdpr Bud23 Spred2 Dennd11 Smcr8 Tmem170b Bzw2 Alg9 Klhl20 Ppp2r5e Rnf115 Ldlrad3 Glrx3 B230104I21Rik Npy2r Cdr2 Brd8 Endog Hecw2 Rsrp1 Tfe3
Smyd4 Rbm3 Zfyve21 Dbpht2 Tafa2 Mzf1 Zfp239 Fh1 Vamp1 Kcna2 Exoc1 Dpm2 Slc67a2 Pef1 Pnkd Rab31 Ints13 Plgrkt Zfp668 Bcar1 Spmip7 Zfp758 Ankfy1 Sf3b4 Eapp
Cd9 Tbc1d19 Srrm4 Mrpl42 Bscl2 Vipas39 Vcpkmt Rpl36a Eif3j2 Usp42 Trim36 Myt1l Ccdc88a Rfesd Mapk3 Wbp4 Zfp37 Fancc Rhpn1 Fubp1 Riiad1 Zbtb45 Mtco1 Ecpas Atp9b
Xkr8 Ccdc28b Spdya Cds1 Vps8 Atp7b Frem2 Ap1b1 Tatdn3 Capns1 Zbtb9 Zfp316 D930048N14Rik Mtmr4 Chsy3 Prox1 Raph1 Tmbim6 Knl1 Ecsit Thsd7b Lrpprc Nppc Hmgcl Tex14
Fezf2 Rbp4 4930507D05Rik Rab39b Trim39 Insm1 Tspan2 Ccdc146 Drap1 Abhd13 Lysmd4 Tmem80 Rere Zkscan5 Mrps18a Nol11 Fabp12 Cyb5rl Ndst3 Osbpl9 Rpf1 Retsat Vamp4 Chadl Eef1a2
Strn4 Chpf Atp1b1 Pcnp Naa15 Erg28 Rcc1 Ttc21b Pax2 Gabpb1 Otud1 Scfd2 Rnf166 Ephx4 Glipr2 Sirt2 Spns2 Zc3hc1 Skp2 Dnai7 Atp6v0e2 Myo1h Ttc21a Trip11 Ngef
Tmem43 Smarcd3 Csmd1 Rgl2 Zfp938 Ston2 Mcf2l Slc52a2 Cacng7 Polr2g Zfp410 Glrx2 Frg1 Tcf4 Cntn2 Osbp2 Romo1 Rad1 Nupr2 Zfp62 Snrpn Mef2c Tbcd Arhgap18 Xpa
Aanat Eif2b3 Ptrhd1 Hagh Teddm2 6430548M08Rik Trak2 Coch Tmem219 Yipf3 Eif2s2 Pfdn5 Hilpda Rnf168 Tsn Suclg1 Chtf8 Myl6 Fam78b Trmt5 Pml Cdkn1c Abca9 Acat1 Mfsd12
Prkag1 Nlgn1 Gls Enox2 Hk2 Rap2a Camk1d Cenpq Kirrel3 Sorcs2 Fktn Phka1 Bhlhe41 Megf10 Rbx1 Acot13 Dbf4 Dusp13 Zbtb7b Cyb561d2 Stard7 Trim46 Gnl3 Lratd1 Ifit2
Ift122 Elmod3 Ift70b Flnb Hipk1 Marchf6 Armh4 Arl6ip6 Rxfp1 Pvalb Prpf38b Dusp19 Mtfr1 Myo10 Cbr3 Dnm1l Snrpe Add1 Ppp1r37 Timp4 Kctd1 Hivep2 Ppp1r8 Rara Piga
Spats1 Ciapin1 Rcc2 Abhd14b Rabl6 Msrb1 Radx Kmt5b Chd7 Srsf4 Clcn3 Slc9a4 Spag9 Slc6a8 Chchd2l2 Spart Pomk Mme Ormdl2 Pex16 Tdp1 Ca3 2310009B15Rik Spry2 Grik2
Ptk2 Bmpr1b Ccpg1 Coa8 Tub Eif5a2 Ufsp2 Mmachc Dusp10 Taf6 Rabac1 Dmxl1 Ppil3 Selenoo Shisa7 Tspan12 Atl2 Ubac2 Lrrc26 Fmn1 Arhgef17 Nmnat2 Pkd1l1 Slc16a10 Dgat2
Stambp Ccni Prickle4 Gm27029 Nup50 Sptlc1 Eme2 1700001O22Rik Zkscan1 Pi4kb Fxn Snx32 Psmc5 Ppp1r3e Prpf38a Susd4 Golgb1 Sap30bp Tnr Pdap1 Cntln Rpgrip1l Mrpl35 Tmprss7 Wasl
Greb1 Fgfr3 Arl1 Cd81 Ier5 Gstz1 Ncln Txn1 Cldn20 Qng1 Mki67 Rrp12 Ccm2 Sbno1 Ube2e2 Lyrm1 Wdr5b Hnrnpk Nop53 Trip12 Agpat2 Tars3 Prkaa1 Dgkb Shq1
Map4k2 Fbxl16 Rer1 Slk Cdk8 Ska2 Gnpnat1 Agpat1 Plaat5 Smtnl1 Limk2 Frat2 Wdr19 Prrc1 Zfp1008 Twsg1 Ism1 Arih2 Igsf9 Sec63 Id2 Ptp4a1 Armc2 Ccnf Cfl2
Pierce2 Nabp2 Zbtb22 Ak1 Ndufaf1 Cntrob Zfp729a Tmem18 4933408J17Rik Cux1 Inip Serac1 Nme5 Rnf170 Nipbl Dynll2 Armcx2 Myg1 Phlda1 Stip1 Lrrc2 Pik3r2 Tfb2m Phyhipl Gtf2i
Ptcd2 Brd3 Id3 Exoc8 Myo9a Amz2 Nxph1 Rpl22 Il17d Cep120 Atf6b Pa2g4 Diaph1 Bnip1 Actr10 Tardbp Npcd Setd3 Ndufb5 Tafa1 Vwf Srl Nifk Pard6a Krtcap2
Irs2 2700049A03Rik Tstd2 Fdx2 Sh3gl2 Rbbp7 Zfp687 Sstr3 Lingo3 Thy1 Tmem128 Ppp1r21 Fam219b Jpt1 Slc1a3 Elac2 Kirrel2 Trim62 Tmcc1 Hs6st3 Dnm2 Grb14 Nol7 Coxfa4l3 Gdf10
Ampd2 Zfp120 Ndufaf4 Ank1 Plxna3 Tacr3 Psme2 Cdc42se2 Tfg Rbis Mrpl45 Meig1 Hs3st2 Rrp1 Igsf9b Zfp935 Mdh1 Nfil3 Eif4a1 Cyb5b Rps6ka6 Tmem132e Myrip Pafah1b2 Myo1e
F8 Mettl24 Prr12 Fgl2 Fbxw7 Psmc4 Tcf7l2 Dpp7 Zfp358 Rbm6 Ten1 Sybu Brk1 Fbxl12 Rsu1 Atg16l1 Hipk2 Tsc22d3 Abraxas2 Rbm24 Snx25 Ap5z1 Psma4 Tph1 Bahcc1
Ddhd2 Tmem59l Kifc1 Cradd Paqr8 Rgs19 Wdr55 Wee2 Atp5pb Cul5 Sdhd Cacna1g Trappc4 Naa35 Stim1 Mrm2 Atp6v1c1 Rasgrf2 Lrrc3b Sec24a Ccdc124 Angptl2 Fez2 Cyp20a1 Srgap2
Xrcc6 Zfpm1 Ccndbp1 Gtf2f2 Gpr162 Psmc6 Dus2 Mrpl46 Cyfip1 Zfp91 Large2 Stum Bptf Nob1 Mark4 Fgf20 Tmtc2 Samd13 Dnajc19 Gnb1 Kcnab2 Timm23 Polg2 Trim26 Fkbp4
Tmem87b Clcn4 Mt2 Eif4ebp2 Mex3b Aurkb Nmnat1 Prpf3 A930004D18Rik Rnf227 Myh8 Ghsr Cpm Gapvd1 Slc2a4 Prxl2a Cd2ap Hnrnpll Whr1 Gpatch2l Obsl1 Gabarapl1 Slc7a2 Surf2 Fads3
Rab11fip3 Nudt22 Scarb2 Rfxap Slc25a39 Fam171b Sra1 Gabrb1 Fosl2 Adamts2 Gchfr Dusp12 Ttyh2 Hras Man2a2 Atp6v1b2 Stkld1 Bicdl1 Cyb5r1 Recql Mier1 Rnf111 Gbp7 Rps6ka2 Tbl1xr1
Micall1 Smc6 Pnrc2 Adgrv1 Zfp518a Sbspon Tubgcp4 Atxn10 Nmd3 Atp13a4 Cbx5 Xtbd1 Serinc4 Zfp12 Urgcp Tent5d Gprc5b Snx11 Grm8 Eps15 Zfp521 Chmp4b Snx17 B4galnt2 Cisd2
Secisbp2l Pltp Vmn1r4 Pax5 Tmem14a Mettl5 Gm9955 Tax1bp1 Abhd14a Dpy19l1 Heatr5b Taf5l Ska1 Nup43 Mblac2 Atic Lrwd1 Plpp7 Lrrc75a Tbk1 Dpagt1 Xylt2 Acot9 Fggy Coa6
Adgrb2 Gins3 Dcakd Arnt Abca3 Glo1 Mrps31 Idh3a Bcl11a Actl6a Snx24 Elp5 Icmt Pcf11 Slc35b1 Nol10 Rgr Stam Nova1 H3-3a Pdxdc1 Smc1a Fsd1 Zbtb48 Sema4c
Fbxw2 Fbxo44 Chrna3 Six3 Tmem150a Vps37d Tbc1d2b Acy1 Anks1b Cnpy1 Slc25a25 Mchr1 Brpf3 Rbm4b Hoga1 Tppp Arl6ip4 Gm28047 Kif1c Mtg1 Aqp11 Bmpr2 Slc28a3 Tmem19 Tra2a
Jakmip1 Acd Atp5f1b Ephb3 C2cd5 Cox10 Mnt Prpf19 Rab3ip Tpr Rps19 Ubr2 Zbtb4 Zfp362 Zfand4 Ano10 Nudt16 Tlk1 Cxcl12 Rdh12 Agtpbp1 Abhd12 Cul4a Aldh7a1 Acvr1
Dolpp1 Cebpzos Myo9b Kif5c Lurap1 Gjc1 Dync1i1 Acot4 Myo18a Ebf1 Serpinb2 Spns1 Cntnap2 Rbms3 Tagap1 Urm1 Rnf121 Chac2 Trim16 Zfp28 Cenps Gsk3a Vwa3a Nadk Stxbp2
Dis3 Rpp21 Upf1 Tmem230 Fgf13 Wdr46 Daam1 Marchf5 Ncstn Tm6sf1 Zfp593 Lrfn1 Stk11 Adat3 Qars1 Ubap2 Arhgap39 Kdm8 Gpm6b Jmjd8 Exosc2 Kiaa0100 Mkks Glyr1 Nup35
Rab24 Syne2 Kctd13 Epb41l4a Tceal5 Txndc15 Pip5k1a Ccdc47 Nsun6 Tyms Mycl Clec16a Ssr3 St7l Il3ra Exd2 Lin9 Ccdc192 Dysf Mmp9 Alyref Tor1aip1 Ppp1r16b Ncoa1 Cacng5
Mpzl1 Ppp2r2b Pikfyve Ugdh Rasl11a Mapkapk5 Znrf3 Atp5po Atad3a Secisbp2 Nudc Pak1ip1 Frmd8 Mc1r Lrrc57 U2surp Morn4 Ntsr1 Asb3 Mief2 Slc12a2 Anks1 Bloc1s1 Gm43517 Slc66a1
Akap17b C2cd2 Ap5m1 Kif9 Cage1 Slc25a53 Efnb1 St6gal1 Adrb2 Pde7b Fto Rbl1 Pagr1b Med9 Dipk2a R3hdm1 Spice1 Tbl2 Palb2 Acot10 Sipa1l3 Mlxip Ribc2 Zbtb2 Erlin2
Rab11fip5 Zfp341 Prmt5 Cdc25a Mcph1 Wdr18 Ttc1 Brpf1 Gtse1 Klhl24 Selenof Tead3 Wdr89 Grip1 Alk Zfyve28 E2f6 Styxl1 Imp4 Zfp512b Ralyl Amotl1 Pla2g12a Tmem132d Cplane1
Bend4 Aurkaip1 Syt2 Polr3gl Top1mt Ddx60 Gm10717 Fbxo8 Rmnd1 Fgd4 Zfp438 Cfap44 Dido1 Elovl3 Igsf11 Sparcl1 Ero1b Slc39a13 Disc1 Sco2 Inpp4b Aqp5 Nol8 Syt3 Hivep1
Fam110b Eral1 Ksr2 Srfbp1 Nsf Map2k7 Cd34 Naa30 Agbl5 Opn3 Gsk3b P4hb Eif2d Rtn4rl2 Bag6 Maf1 Phf21a Ndrg3 Dhx35 Nufip2 Zfyve9 Tpd52l2 Dpysl2 Nsun7 Oaz1
Zbtb25 Lyrm4 Nxf1 Magel2 Prxl2b Rasd1 Alkbh8 Rftn1 Capn5 Ppp2r3c Caskin1 Trp53rka Fndc3a Fgfr1 Ankle2 Ogdh Cflar Echs1 Arcn1 Phf20l1 Gde1 Cdk2 Nod1 Bin1 Washc1
Pten Cep68 Lars2 Gm26938 Scg2 Snhg11 Zfp707 Syk Fndc4 B3galnt1 Gprc5c Gpalpp1 Mob2 Josd1 Zswim8 Polr1a Pxdc1 Usp22 Egr4 Akirin2 Tcerg1l Rtf2 Ccdc51 Plod2 Wars2
Syce2 Rpl5 Dyrk3 Gpr83 Kcnj6 Ddx3x Lrp1b Mospd1 Acp1 Wbp11 Ppp1r12a Tnfaip8l2 Camsap3 Cap1 Pclo Aldh9a1 Ier3ip1 Arl4a Nrip1 AU040320 Mzt2 Adk Stradb Cyb5r3 Klhl12
Ppdpf Tpst1 Nolc1 Gm10190 Hdac4 Ring1 Atp6v0b Tesk2 Thsd7a Mkrn3 Prdm10 Spast Gpr139 Lcmt2 P2rx1 Bard1 Mtcp1 Tysnd1 Pheta2 Alg12 Setbp1 Lsm3 Uty Lekr1 Ess2
Kcnip4 G2e3 Bak1 Ddost Prlhr Slc38a10 Gtf3c6 Sqle Syndig1l Rnf182 Ncs1 Sema4d St8sia3 Tasor2 Gnl1 Ctsl Slc30a6 Polr2b Zfp975 Zfp493 Zfp995 Rad51ap2 Tbc1d8b Prss35 Trappc6b
Cacng4 Iqck Cfl1 Gm21974 Zfp598 Hsf2bp Mrps35 Creb3 Nsun5 Slc29a2 Ap4m1 Acot1 Dach2 Strip1 Dnajc14 Tubd1 Bace1 Rab27b Sbk2 Ndufa11 Aga Sae1 Uhrf2 U2af1 Elobl
Ash1l Tmem245 Strn3 Tmsb4x Pde12 Ptpn3 Pacsin3 Scd4 Scpep1 Lpp Traj23 Nae1 9030612E09Rik Snx12 Ctxn2 Txndc12 Rubcnl Pafah1b1 Cit Rpl8 Hdgf Dlgap5 Syt7 Anapc1 Ptpn9
Ube2j2 Rapgef2 Ranbp9 Cap2 Trim67 Hpgd Etnk2 Mxd1 Adamts5 Nsg1 Wdr77 Umad1 Rala Rnf220 Bahd1 Ccdc85c Ube2z Mpc2 Otud3 Mapkapk2 Aup1 Tmem25 Gid4 Fam181a Fmnl2
Ftl1 Usp12 Ints14 Clcf1 Gask1b Erbb2 Lepr C2cd3 Kpna2 Cenpe Slc39a11 Kctd5 Rps3 Dnajb5 Dbndd2 Gmds Imp3 Kcnk5 Themis3 Bri3 Ddx31 Pak2 Prmt3 Elac1 Bloc1s6
Lmna Gmcl1 Capzb Bcdin3d Chkb Phc2 Dph7 Zfp641 Ppil4 Cavin3 Nme7 Arfip2 Ambra1 F3 Pdcd11 Igsf3 Tex29 Cldn34c1 Fam167a Slc20a2 Zeb1 Atxn7 Rxylt1 Cilk1 Ttc28
U2af1l4 Nrde2 Kcnq3 Cc2d2a Stk10 Arl6 Vegfb Bmp8a Cxxc4 Bcl6b Klf9 Zkscan14 Tcp11l2 Lpcat4 Fbxw8 Pim3 Rcl1 Srpk2 Islr Ccnc Maoa Kcng3 Cdc20b Gm28557 Slc5a3
Kcnk10 Flii Macf1 Dnah1 Lix1l Sik1 Zfp563 Fdxr Zfp772 Mamdc4 Irak4 Akap13 Tcof1 Arrb1 Ufl1 Got1 Sez6l2 Casp6 Smdt1 Shroom3 Ggps1 Wasf1 Slc60a2a Parn H2ac22
Galk2 Dyrk2 Stx8 Lingo1 Pkp4 Zfp879 Rgs8 Sh3bgrl Ssna1 Zfp746 Mapk10 Isca1 Fzd4 Dnai3 Slc66a3 Ccdc90b C1d Coprs Ubxn11 Hoxa1 Hpca Six4 Zfp1003 Rpn2 Thada
Cbx6 Vars1 Ttbk2 Ermn Antkmt Papola Kat8 Sox4 Atp10a Mbnl2 Ece2 Clcn7 Pik3cd Hycc2 Gpatch11 Trappc8 Dcxr Nap1l5 Mtch1 Eefsec Nup214 Rbm15 Pskh1 Apbb1 Hnrnpdl
Sdc4 Tspan3 Morc3 Ddias Marchf7 Gria2 Bbs9 Asic2 Rnh1 Arhgef19 Arid1a Nfu1 Rab5b Crybg1 Ptrh1 Nat9 Smad6 Zfp457 Pex11g Tmt1a Nhsl1 Dcp1b Pknox2 Tmem185a Ypel1
